microRNA set: MAD2L1
Species: Homo sapiens
Database: miEAA, miRTarBase mature

microRNAs (17):
hsa-miR-4738-3p, hsa-miR-26b-5p, hsa-miR-215-5p, hsa-miR-4261, hsa-miR-1-3p, hsa-miR-376a-3p, hsa-miR-3978, hsa-miR-1297, hsa-miR-93-5p, hsa-miR-3977, hsa-miR-376b-3p, hsa-miR-28-5p, hsa-miR-6507-3p, hsa-miR-26a-5p, hsa-miR-3671, hsa-miR-192-5p, hsa-miR-4465
